# KCNQ1-related isolated congenital long QT syndrome

Organism: Homo sapiens
Source: Orphanet rare diseases and associated genes

Associated genes (1):
- KCNQ1 (potassium voltage-gated channel subfamily Q member 1): disease-causing germline mutation(s) (loss of function), PMID:20301308 PMID:24093767

Identifier: ORPHA:727141
Parent terms: is a Isolated congenital long QT syndrome
